KCNA6
Homo sapiens, miEAA, miRTarBase mature

microRNAs (2):
- hsa-miR-127-3p
- hsa-miR-541-5p
